Hemiscorpius lepturus: curated Gene Ontology annotations
Source: UniProt-GOA
Evidence codes: EXP inferred from experiment; IDA direct assay; TAS traceable author statement

A2-type glycerophospholipase activity (molecular function, GO:0004623)
- A0A1L4BJ46 (Phospholipase A2 hemilipin): enables, EXP PMID:26335363
- P0DSN5 (Phospholipase A2 hemilipin-2): enables, EXP PMID:27940138

hyaluronoglucuronidase activity (molecular function, GO:0033906)
- A0A7T9L375 (Hyaluronidase 2): enables, IDA PMID:20493200
- A0A1L4BJ83 (Hyaluronidase 1): enables, IDA PMID:20493200

potassium channel inhibitor activity (molecular function, GO:0019870)
- P85528 (Potassium channel toxin alpha-KTx 6.15): enables, IDA PMID:18699777

toxin activity (molecular function, GO:0090729)
- P85528: enables, IDA PMID:18699777

venom-mediated disruption of extracellular matrix in another organism (biological process, GO:0044523)
- A0A7T9L375: involved in, TAS PMID:20493200
- A0A1L4BJ83: involved in, TAS PMID:20493200

venom-mediated inhibition of voltage-gated potassium channel activity (biological process, GO:0044562)
- P85528: involved in, IDA PMID:18699777

extracellular region (cellular component, GO:0005576)
- A0A1L4BJ46: located in, EXP PMID:26335363
- P85528: located in, IDA PMID:18699777
- P0DSN5: located in, EXP PMID:27940138
- A0A7T9L375: located in, IDA PMID:20493200
- A0A1L4BJ42 (Hemicalcin): located in, EXP PMID:17291197
- A0A1L4BJ83: located in, IDA PMID:20493200
